PMC3766266-1476-4598-12-70-S2.xlsx-DePreterMcArdleWilzén 34 Down-GeneID
Homo sapiens, Enrichr library Rummagene signatures

Study: PMC3766266
Set type: gene sets mined from supplementary tables of open-access papers
Resource: https://rummagene.com/

Labelled down (371):
APEX1, PNN, POLE, ORC4, CNOT7, MACROH2A2, HNRNPA1, MRPL15, EIF3B, EEF1B2, PAIP1, MLH1, SNRPE, KIF14, AIMP2, SHMT2, SOX4, HSPD1, NCAPG, CDCA4, CDK5RAP1, CBX1, CCT6A, FARP1, ASPM,
TCP1, LAS1L, UBE2E3, TRIP13, HNRNPA1L3, NUCLEOLIN, ZNF629, DDX10, SEPHS1, NEMP1, SRSF3, ALK, FOXM1, RAF1, DDX39A, MCM4, SNRPD1, MRPS35, DCTPP1, WASF1, GATA3, CKAP2, USPL1, CCNA2, PBK,
FBL, EZH2, POGLUT2, SETSIP, POLD1, NDC80, PPM1D, SRSF1, MPST, LSM5, ENAH, PXMP2, SRSF2, EIF3A, PRPSAP2, TRIM24, JPT1, CDKN3, DKC1, DHX40, VARS1, MRPL3, CHTOP, NREP, IGF2BP3,
TPX2, SRRT, APBA2, MCM3, CCT3, MTA1, SRSF7, IMPDH2, FAM216A, GTF3C2, HNRNPD, CENPU, NUP62, COX7A2L, MCM6, NUSAP1, DTL, CXXC4, MPHOSPH9, FEN1, LDHB, LRRC49, SMARCE1, GGCT, CCT2,
SKP2, IDH2, SRSF9, ZWINT, CEP192, ILF2, POLR1D, RRM1, PPA1, DARS1, PTMA, HNRNPM, HNRNPA3, ADSL, CDC7, NIPSNAP1, TIMELESS, PCNA, TRIM28, PUM2, DCX, ANP32A, GPX7, TMEM132A, DUT,
CSE1L, LYRM4, TMEM97, KIF20A, CAMSAP1, HNRNPUL1, DDX11, LBR, NELFCD, HMGB3, RBFOX2, DDX12P, DDX23, MCM5, NAT9, NARS2, RAB33A, PAICS, SF3B3, UMPS, E2F3, PHTF2, DDX46, RRM2, PRPF31,
CCT7, SRSF6, DDX11L8, GDAP1L1, RANBP1, ADGRA3, PHOX2A, KIF15, NETO2, SNRPA, DHX9, CCT4, COCH, CKS2, RFC4, RBM10, TYMS, RRP1B, DIDO1, ZCCHC14, RBMX, UCKL1, GGH, BUB3, MCM2,
DHFR, HMGN1, MRPS2, HDHD5, SAE1, NCBP2L, EHMT2, LRPPRC, NASP, CCT5, H2AC25, DDX56, GMNN, TOP2B, BID, SOX11, ACP1, PRKRA, EXOSC9, UBE2C, RFC3, MCM7, CCNB1IP1, NCBP2, SPAG5,
TPRKB, UBE3A, EIF4EBP1, PRMT1, MAEA, DNAAF5, NUDT10, H2AZ1, H1-10, LIG1, FAAP100, STAC, NIF3L1, TOP2A, PSRC1, CUX2, COPS3, TRAP1, SRPK1, MSH6, DLGAP5, BUB1B, USP3, NT5DC2, FRAT1,
NOLC1, RNF44, NSD2, CCNB1, PATZ1, DYNLT1, ZBED5, F12, FNBP1L, ASNSD1, SLC38A1, KIF11, PFAS, GINS1, RPS21, C1QBP, ACTL6B, PHF21A, TTI1, SLC25A5, HMGA1, NOP14, LAPTM4B, RACK1, NAA15,
OLA1, RUVBL2, EIPR1, KLHL23, DGUOK, NELL2, MELK, BOP1, HNRNPAB, CDC45, CCT8, EIF3E, ADD2, RACGAP1, DNMT1, TENM4, RPL31, UCK2, PAFAH1B3, NUP107, SLC75A1, ODC1, EIF3L, SINHCAF, MAD2L1,
WDR12, COIL, ZNF606, SET, BCCIP, KDM5B, IGSF3, HMGB2, BIRC5, CHGA, SMS, PTOV1, CENPF, CKS1B, DROSHA, DSCC1, ENOX1, CEP68, GINS2, MRPL9, PSMD3, BZW2, PIMREG, TENT4A, DHFR2,
CXADR, DUSP12, GTPBP4, RPS5, PRC1, NUP205, AURKB, CS, R3HDM1, HDAC2, MTHFD2, CCNB2, NUDT11, IPO5, NUP85, NOL11, TPTEP2-CSNK1E, KIF4B, RAN, PHB2, ATIC, SNRNP200, KIF18B, NUP88, RNASEH2A,
UNG, RPIA, RAE1, PCLAF, RPL4, CAMKV, ZNHIT3, KIF4A, ATP5MC2, HLTF, TOPBP1, PPP1R14B, FANCI, ACACA, NOL4, POLR3K, AHCY, AGBL5, MYBL2, PHGDH, MTHFD1, TEX10, AURKA, ANP32CP, GTF2IRD1,
AUTS2, SNRPB, TBP, NPM1, TACC3, HNRNPA1L2, MYL6B, MIS18A, CSNK1E, PRIM1, POP7, SMARCA4, CRMP1, CENPA, CAD, ISL1, SMARCC1, GTF3C3, TTC3, CD24, TIA1
